# AU021063

Organism: Homo sapiens
Source: LncTarD

Positively regulated targets (1):
- TRIB3 (tribbles pseudokinase 3): Breast cancer, stabilize, MEK/ERK signaling pathway(+);cell invasion(+);cell metastasis(+); PMID 34389433
